# layer 5 of CCx

Organism: Mus musculus (genes given as human orthologs)
Source: Harmonizome dataset Allen Brain Atlas Adult Mouse Brain Tissue Gene Expression Profiles
Set type: tissue
Association: gene-tissue associations by differential expression of gene across tissues
Measurement: gene expression by in situ hybridization

High expression (307):
SRPX, NLRC3, ADGRF1, CCAR2, OR4E2, DDIAS, FCER1A, CYB5R4, FAM227B, PPID, PHF24, LACTB2, OR5I1, DIP2B, TEX30, ALAS2, LSM11, CASP16P, SHBG, EPHB6, LOC100129924, PPIL1, BBS1, OR4N5, ATP6V0C,
GALNT9, LDB2, CDK2AP2, IL11RA, TMEM74, PCNX2, HIGD1C, SIRPB1, CFAP251, DKK3, SLCO1A2, HIVEP1, DYNLL1, DHX16, UBE2K, GRK6, CHN1, ELP5, SULF2, DKKL1, CORT, SGTB, SLC30A8, SHISA5, TRAK2,
ROCK2, PYGM, VAMP5, MYBL1, TRIM32, FAM117B, CDH11, USPL1, CLCN2, CCDC185, DYDC2, DOC2A, C8orf58, MRPL38, WDR48, STRBP, PI15, TOX, CCDC125, INTS7, ETFBKMT, ABHD17A, ABCB6, NLGN1, NDUFC2,
ATP5MK, NUDT17, FER, FABP3, RAB39B, SYNGR1, LDLRAD4, LOC101928761, NDUFB9, TBC1D24, MTERF2, NCKAP1, C4orf17, STRN4, GZMH, ANXA7, TMEM63C, CD34, SH2D6, LAMC2, ZNF365, CYP2C8, KIAA1217, MXD1, SYP,
NDST3, C11orf68, UAP1, MED13L, JADE2, MARCHF9, SPATA31F1, TMEM200A, MARS2, GALNT14, TSHR, NAT8, MAP3K10, PCDHA6, INTS15, MTARC2, GFRA2, SNAI3, NT5C, PSD4, PPP1R27, GZF1, CDIPT, GNL2, IGSF9B,
CREG2, TUBGCP2, KIF21B, CFAP299, SUSD5, H2BW2, NOL4, GCFC2, IMP4, TAGAP, NEB, CENPI, PPP2R2C, CLEC4A, HCFC2, PPME1, COPS7A, PSME4, KLHL34, DMAC1, FTH1, PCDHGA6, RDM1, MYL4, TOPORS,
ASAP1, NCBP2, IFRD1, STMN1, PRDM15, ANG, ATF6, POLR2H, CTDP1, NXT1, RNF186, SLC34A2, ANKS6, CD3G, ADRA1D, ARPC3, RTN4RL2, H2AC15, ZNF43, PIANP, BBLN, GNG12, NLN, ZYG11A, ZBTB42,
PPP3R1, PRICKLE1, IPO5, SPATA31G1, BLVRB, SSBP3, KLHL20, ROS1, B3GALT1, GK5, ODAM, HSPBP1, NAT2, ZNF175, EIF4A1, VIPR1, METTL1, TCEANC, KIAA1549L, RTN3, HSPA4, HIP1R, KRT80, EMC2, LTK,
RNF144A, FCN1, KIAA0319, CHMP7, EVI5, OR1D2, CXCL2, RGS9BP, NSD3, PPP1CB, OR10J5, KRT6B, BAK1, TTC38, CD2AP, PDAP1, RLN1, LACC1, CD72, MRPL48, ADAM20, SPG7, CCDC28A, PPWD1, MLF2,
NPC1L1, PDGFC, ANKRD33B, LRATD2, ARHGAP25, TMEM150A, FGF17, RPE, COG3, CREBBP, PLPP7, DAPK3, RTL6, NSG2, GPAT3, CDKL3, DNMT3L, WNT10A, OTUD4, TMEM121, ABCD2, AGRP, UMODL1, RGS12, KCNH7,
SERINC4, LDHA, APBA2, PNLIPRP2, PGAM5, CENPK, CAMK1G, SPOCK1, LINGO1, PTK2, TBR1, LY9, CDK13, TFR2, ADGRL1, TKTL2, NDFIP1, IPO11, GRAMD2A, GRB2, VHL, NARS2, CYP17A1, ACYP1, UBE2D1,
UBE2D3, BRD9, MAPK8, SLC28A1, TLE4, TMC2, FXYD7, UNC13A, MMP7, BTBD10, CENPO, CHSY3, SV2B, EID1, COL12A1, KLHDC3, GRM3, USF1, SDK2, MBD2, GINS1, RTN4IP1, MST1R, IKZF3, WDR47,
ING2, NOPCHAP1, DMRTB1, TMEM238, C4orf36, SRARP, RAD50

Low expression (440):
GALM TNFRSF11B DUSP13B CFAP206 CIDEB ZBBX FKBP14 IRGM RGS1 NEK2 RAD9B CMTM7 ADH1C CLVS2 SCARA5 DMRT3 A1CF DCTD CARD9 HYAL3 FMO5 ARHGAP24 CPA1 ARHGAP22 NAGA
MPPED2 SLC22A12 GGN CENPQ MCEMP1 ZNF595 DHTKD1 OR51A7 C5 DCDC2 DCPH1 SLC22A8 CBY3 DPM3 CYSRT1 SDCBP2 FAM178B PP2D1 TTC12 MEP1B HAND1 PHKB SLC41A3 EPS8L3 LRRC8E
EPX PTGR2 PRSS56 G3BP1 SERPING1 ITIH5 PCTP TCAIM GCKR PIPOX TMCO4 MAD2L1 CATSPERB RPL12 SPAG1 TM4SF4 CNTD1 ABCC6 TACR3 GREB1 PTBP3 ACCS TMEM207 CIDEC CUL7
DMC1 TPP1 PLTP CD274 RABL3 RENBP PRLR SLC17A2 TAAR5 CYSLTR1 HCRTR2 UBE2F RCBTB2 GPC6 CARNS1 FN1 BUB1 PTS SLC6A4 IFT70A GCNT3 OPN1SW AOX1 TRIB3 ARHGAP30
ABHD15 CCL19 SPRY1 FGF20 NEDD1 CCRL2 SLFNL1 APOE C12orf71 LAMA1 ARMH3 PNMA3 RHOD ANGPT1 PDSS2 KNL1 BTN1A1 SYVN1 PRELP PKP1 SDR9C7 GOLT1A NAALAD2 WDSUB1 C3
CRTAP RBM47 RASSF8 RWDD2B DLX1 FBRS RTEL1 KIFC1 ART4 AIF1L LCA5L CACHD1 FIGN SERPINA5 DACH1 RETN SLC29A1 DBI C5AR1 SPON2 FGL2 TMPRSS6 TTLL3 PPCS PDE6D
RNF207 CDH17 CALB2 ALDH16A1 LRRIQ3 COX6B2 PFDN2 SEC31B COX10 ABCG2 DSE CFAP43 ADAMTS12 RYK LYG1 SLC35E4 CPA6 NEK5 AXL TRAF3IP3 SLC39A12 RASIP1 PLAC1 PAPSS2 ZNF598
IKZF1 TTLL6 TPRG1L MEX3A PTTG1IP MPDU1 KRCC1 PTPN18 NEK4 TMEM219 FNDC3A PRR15 QPCT BTLA GPR174 IL13RA2 RGS10 LOXL4 FGF1 LRRC1 ATAD2B VCP DEPDC1B SCGB3A2 TEKT1
BCL2L12 LRRIQ4 CBX3 KCTD19 LRWD1 RANBP10 ABL1 WDR18 TCIM SLC4A4 ID4 INAVA SLAIN2 LMO2 PALM2AKAP2 TPH1 SLC16A4 KITLG TSPO CREB3L3 TSPAN9 ZNF423 ZNF354A MMP28 ZCCHC4
SPARC RNPC3 CCL28 MAPK15 MOGAT2 ZSCAN22 ODAD4 POU2AF2 CIAO3 CNBD2 RNF185 FASTKD4 STK32A CELA1 PABPC4L AQP4 FRMD4A DNAAF2 SOCS6 CPB1 TAF6L LAT STAT5B ZBTB48 DLX3
COL11A1 P2RY13 FOXO1 ANO9 TNK1 KRT39 LCP1 NLRP5 OR4C3 ADH7 RASA4 ANKRD2 TFB1M AIF1 NXPH4 MZB1 TAF4B CST3 CHAD TMT1B CRISP2 EPHX3 RRAD LIME1 CAPN9
SERPINH1 FGB PARD6G CHDH SDF2 MGARP MRPS5 TMEM53 SMARCA2 PRR5L BAZ2B GK CST9L LRRC32 CLU ARG1 ADGRE1 ZIC1 CMTM3 ARHGEF26 DTX3L OR4C45 DNLZ MCRIP2 UPP2
NHERF2 TMEM128 ZNF202 CLDN5 ERBB2 GJA1 MEPE CDH22 RPS13 KCNA7 GPR37L1 FAM199X PEG10 CCDC137 NGDN FASLG PANX3 APOA2 LIPE CAVIN2 TUBE1 CAV1 RNASE4 VWA2 RGS3
PLCD4 SCYL1 SLC6A11 SLC33A1 LYRM9 FOXD3 TKFC ZFAND5 RNF222 TEKT4 RAB34 NR1H3 GPR84 SCN11A DPF3 ATP6V0A4 SEMA3B GPX7 CLCA1 BBS10 SLC6A3 FBXO17 TRDN ATP4A MRPS2
SH3BP1 MDFIC HSD3B1 TMC6 MALSU1 DEGS2 DPY19L4 CACNB2 TIMD4 SLC7A6OS MED12 FANK1 PSMD4 NUP37 IGF2BP2 RHBG OR14J1 CD8B PRR15L SLC18A1 NRSN2 ATP1A4 MYBBP1A NBR1 FAM149B1
ASPH SHMT2 NCOA4 PRKCA RPS19 LRRC26 MYL9 NUDT21 ESR2 RBBP8 IL10RB AGA PAPOLA NAT1 RBM39 NFKBIE SBSN CALML4 DERA WDR11 P4HA2 ETFA KMT5C CDC20 TMEM120B
ITGB1BP2 FSTL1 ALKBH5 ZNF503 ARMC3 DRAP1 SLCO4A1 SYNDIG1L SCFD2 E2F2 PIGV VPREB3 BMP6 S100G EFHD1 HEATR6 EGF SLC38A4 SSU72 ZNF608 COMMD5 CACNG1 MAGEH1 RPL37 STAB1
NADSYN1 EPHA1 MYH11 ARL9 PDZK1IP1 DBX1 PPOX NDUFB7 CA1 ARMH4 GFI1B ZBTB14 WRN PAFAH2 GRAP2
